Factor: RARG (retinoic acid receptor gamma) (part 1 of 2)
Species: Homo sapiens
Database: GTRD 20.06
Method: at least one ChIP-seq meta-cluster of the factor in the promoter, -1000 to +100 bp from the transcription start site

Bound genes (5522):
FOXK2, AC239868.3, ZNF746, PSMG1, ENSG00000278933, NAGPA-AS1, FASTK, EID2, LYPLA1, TC2N, RPL36, ACP1, ENSG00000133961, FKBP15, ENSG00000233396, DHCR7, AJ009632.2, RPL32P30, GORASP1, ZKSCAN2, LSM2, SNORD110, USP42, PPFIA2, MAP4K1-AS1,
NCLN, ENSG00000196951, ACOXL-AS1, TAF9, URAHP, CDKN2D, TRIOBP, LSM8, RELN, ZNF594-DT, CREBRF, ABCA17P, CYP26B1, RNU6-1105P, ENSG00000214857, FOXP4-AS1, GADD45B, CTSB, ENSG00000280426, LSS, ADAT2, SLC25A23, MIR3188, ZBTB24, ZNF318,
RNF168, TUBD1, ZNF503, ENSG00000258569, KRTAP5-AS1, SDHAP1, IKBKG, XIAP, ENSG00000141858, AMZ1, SLC46A2, TBC1D2B, MIR3622B, AC008406.3, NFYC, MIR5188, MRNIP, NAMPT, ENSG00000268858, QKI, RAPGEFL1, ENSG00000248739, ATP5F1E, VPS28, ENSG00000261226,
ZNF764, CPNE7, RTN4RL1, AC022201.2, TBC1D5, NBPF12, ENSG00000258689, RPL6, SIN3A, GSPT1, TRAV8-6, PCNP, AMZ2P1, UBALD2, ENSG00000258691, TGIF1, ENSG00000197943, DRC10, AL139412.1, ENSG00000248861, GANAB, VKORC1, ASB7, PRELID3B, YLPM1,
SLC35D1, KCTD5, LTBR, ELF3, ENSG00000253320, ZNF775, BOP1, FAM47E, RAB17, ENSG00000235090, ENSG00000270447, PPP2CA, ENSG00000281501, SPAG7, PLEKHF1, LNP1, BAG2, LINC00869, RGS14, RABEPK, GPX2, TDG, MGC16275, AP001619.1, ZNF239,
EIF5A, ATP2A2, SDHAP2, ENSG00000279821, CARMIL3, ADSS1, CT66, ENSG00000272734, RSAD2, RAB30, LINC01778, PEX2, ZNF44, RPLP2, PRSS27, SP1, COP1, HCFC2, NEMP2-DT, AVPI1, TNFAIP2, ENSG00000238058, DRAM1, DUS1L, BTG2,
CELF4, ABCD1, UBL7-DT, ZFP91, KIF13B, ENSG00000266969, NEMP2, AVL9, AC026202.3, PTER, AC106791.2, PTP4A2, AC099508.1, KLF7, ZFAND4, RAB26, SNORA36B, GALNT7-DT, CDC14B, CCDC38, ENSG00000273189, MDM2, SEC23A-AS1, HPGD, RNU6-1257P,
SLC30A4, ENSG00000258469, SMURF1, NUDCD1, PWWP2B, NUP210, LONRF1, ENO1, RPS10P6, VHL, PPP2R5A, CIPC, ATIC, UBAP2L, ENSG00000278234, RNA5SP482, AC239803.1, COMTD1, BCCIP, SKOR1-AS1, AL391069.3, ZNF460-AS1, NCOA2, TMEM72-AS1, RBM17,
MTND2P40, FKBP9, CHD2, DICER1-AS1, ANKRD17-DT, CYP19A1, ENSG00000271991, SLC5A2, CLIC5, PGAM5, PTRH2, DPP9, OSBP, DIP2C, MT-TA, ALS2, BICDL1, ENSG00000283653, CYP24A1, RPS6KA4, AC005609.4, CR2, ZBTB41, AP006287.2, ST13,
AP001062.2, AL158211.3, HLCS, ZNF823, ACO1, ENSG00000261448, SNTA1, ATP6V0E1, ACSS3, STC2, CARS2, AMOTL1, VSIG10L, TMPRSS7, LMTK3, AMIGO1, ENSG00000271380, TMEM167B-DT, PSMD7, KIAA1191, ELMOD3, LINC01981, SLC35F5, SQLE, PIK3AP1,
H3Y1, C11orf71, SNRPC, PPP1R3G, CRLF3, HYAL3, MALAT1, PRKCH, RN7SL197P, AC004771.4, HNRNPL, PCNX4-DT, TNPO1, ATL3, IMP3, ENSG00000239911, LINC00885, BST2, MAP4K4, CSRP1, AP4B1, ENSG00000240063, RGL2, NPB, ATE1,
RPS6P9, PRKCZ-DT, AC027343.1, B4GALT3, BX470209.1, PKNOX1, HIF1A, ACTR8, CFAP69, ROGDI, KRT7, PPP2R5D, C1orf53, LDAF1, ERP29, MSH5, LINC02980, NME6, CBX8, ANKRD39, AC100778.3, SSH3, DDX42, SPEF2, SNX30,
FAM151B-DT, UGGT1, ABR, RC3H1, NBN, EDIL3-DT, ENSG00000258655, SNHG31, PPFIA4, KIAA1328, CCDC40, LOC102546299, ECH1, PHF19, NAXE, C1orf122, NCOA7, AC007375.3, SPEG, SYNE3-AS1, HES4, TTI2, KAT6B, NARF, TAF4,
ENSG00000228098, CADPS, SEC31B, ENSG00000269516, GPX4, TBC1D14, FKBPL, USP32, ESYT2, ARID1A, SRP19, TRAF2, IFT88, SLC4A1AP, NCKAP5-AS2, SCAMP1, KLF3, GALNT12, NSMCE1, STK17A, CCNYL1, SYS1-DBNDD2, CUEDC1, AC064801.1, PER1,
ENSG00000256500, UQCRC2, ABHD12, ENSG00000262420, RUBCN, AP000873.4, CTDSP2, BMP4, RHOD, AL513211.1, PLSCR3, PROSER2, KDM2A, SFXN2, LAMTOR5-AS1, ENSG00000263627, ENSG00000233203, RSAD1, PA2G4, RBM18, PPP1R3B, SMG9, FBXO33, ITGB1, ENSG00000232480,
NHS, LINC03146, C17orf58, ATP6V1A, HERC6, ADAMTSL5, MYO1C, MOB3A, IGHD3-3, MIR3661, MIR210HG, DDHD2, EPB41L4A-DT, RTL10, AGAP1, CELSR3, ZNF624, CYP1A1, UBE2Q2P1, OSTM1, PLK2, ZFPM1, RACK1, FAM47E-STBD1, ESRP2,
ENSG00000273942, DUSP7, SLC4A7, PLEKHA7, MTRF1L, KCNK5, DGLUCY, SNORA11B, NCKAP5L, TBC1D16, TSHB, ITPRIPL2, POLD3, IMPDH1, AC005920.1, ANXA9, AKAP1-DT, ZNF600, CKB, OPRL1, ESR2, CC2D2B, FTH1, MOB3C, KMT2A,
ZWILCH, SH3YL1, TRIM3, EIF2A, RALGDS, MACC1, CNNM4, AL356488.2, CACTIN-AS1, IKZF4, FGFR3P6, ENSG00000258653, NEK10, TBC1D10A, PITX1, LOC124905134, CDK5RAP1, PSMA4, LINC01635, PHF12, ENSG00000226803, KCNQ1OT1, WWTR1, ENSG00000270919, SSH1,
RASSF1, SCAMP1-AS1, PIGZ, ALKBH3-AS1, CXCL11, NUAK2, SEC23A, AC026691.1, RFX4, LYPLAL1, DNAI1, JMJD7, BRME1, PARD3B, PNPLA4, RAB5A, ABCA5, TRIM52, UBE4A, MISP3, GOLGA2, MTA2, ZNRD2, OPA1, NCOR2,
POLD2, AP003068.3, TRIM47, PHPT1, BIRC6, EHMT2, DCTN5, LCEP1, HCAR1, TBC1D17, DNAAF3, SENP5, ZNF282, SRGAP3, PPFIA3, FAM229A, EMC1-AS1, HIVEP3, ENSG00000270562, ABRAXAS1, CHD3, SLC25A32, PUF60, WDR89, TBX3,
BLTP3B-DT, CSRP2, MOCS1, ENSG00000272162, TMEM266, ENSG00000283299, TMEM132A, NEURL2, ZNF354A, ENSG00000283549, SLC25A29, NPC2, ZNF277, TAGLN2, SYNJ2BP, LOC730668, RAB3IP-DT, SLC5A6, MSH5-SAPCD1, ENSG00000254779, SEC14L2, IVNS1ABP, LOC124906712, ENSG00000254182, RN7SK,
THEM4, MARCHF3, ENSG00000278922, CCDC126, CNIH3, TOB1, LAMTOR5, COBLL1, HBP1, AP5B1, RNF208, AC008897.2, ZKSCAN1, BARD1, SPIDR, ENSG00000259319, MIR4482, AC120498.9, XRCC3, PRRT1B, RNF111, CTNNA1, STAM, NDUFAF8, ENSG00000273701,
AC010336.1, MIRLET7IHG, TPPP, DAXX, DUSP22, GNB1L, PPDPF, ENSG00000254140, RNU7-54P, EPC2, KIF21B, SURF6, BPHL, SUPT5H, Z93930.2, DCAF15, STRA6, TRBV12-4, MT-ND4, TMIGD3, TPD52, HSP90AB1, SSR4P1, MIR9-3HG, CEBPA-DT,
BAZ1B, FASTKD4, PKN2, PTGER4, ACAT2, PCDH12, AC004917.1, XPNPEP1, XPA, MRPS9, MZT2B, TMEM14B-DT, ENSG00000250644, WSB2, RNF113A, BEND6, ILDR2, RAB1B, LCA5L, BET1L, TMPRSS3, ATOSA, PBX3, GCA, ITPKC,
ZNF839, RBBP6, TSKU, H1-0, DNAJC27-AS1, MIR375, RNA5SP492, LINC01637, TWF1, SHLD3, GAS2L1, MIMS2, SNX33, ENSG00000260101, AC002310.4, MNS1, GCOM1, PUS10, AC093732.2, CBX3, NMUR2, ENSG00000261884, STAM-DT, SOCS3, TBCD,
ENSG00000145979, LMBR1, ENSG00000278144, SH3RF2, PPP4R1, CLPTM1L, GTF3C1, GRHL2, LINC01962, ERBIN, GPR87, DDIT4-AS1, IGHD3-9, GCLC, SMARCA4, PEX3, AF213884.3, MINDY2-DT, MT-TF, PLXNB2, MB, DLGAP4, METRN, CZIB, SHISA7,
CTDNEP1, LIMS1, WDR47, RPH3AL, AC008738.1, RHOA, CHLSN, TNRC6C, FBXW7, CORO1B, PGGT1B, AL353803.4, AC009309.1, ITGA6, CFAP206, PLA2G6, CCL26, PPP1R14B-AS1, CARHSP1-DT, NQO1, DACT1, FHL1P1, SLC25A19, DNAAF4-CCPG1, ENSG00000235497,
LRP6, RRM2, SYS1, POC5, ENSG00000225365, EAPP, HAUS4, PLD3, DSCAM-AS1, NR1D2, PRKAA1, PPP1R26-AS1, ATP11B, CCDC127, ENSG00000226965, MCC, EXOC6, MIR4522, HNRNPA1, DCAF7, SERPINB9, ABCF2, AC131212.1, TTC28, IBTK,
CYP1B1, HADHB, AP001085.1, ENSG00000253852, NRDC, SPINT2, CMC4, BCL2L1, SP7, AC127002.2, TP53I3, TMEM132B, CNKSR3, CDH13-AS2, PNKP, ENSG00000280032, STAU2, LMAN2, NRG2, TLE5, CFAP74, WDFY3, RUSC1, C16orf95, LBHD1,
SYT12, TH, RN7SL496P, LMLN, RASA1, ENSG00000244541, APTX, FMR1-AS1, ENSG00000255073, MELTF, CHAC2, VTCN1, AC011731.1, SMG6, MXD3, GPR157, DGAT2, XPO1, LINC02621, TRIB1, LOC105371200, ENSG00000275733, SLC36A1, C5AR2, ITFG2,
AL138760.1, JAK1, LINGO1-AS1, AC007250.1, DLG5, ACAD8, AL442128.2, BTBD10, CHCHD5, GNPNAT1, DYRK2, SAMTOR, DNAJA2, CENPQ, PNISR, LINC02798, ENSG00000246889, ENSG00000269741, ISG15, ENSG00000280152, BBOF1, NHLRC3, ANXA11, SLC39A9, ZNF674-AS1,
OSER1, C10orf143, LGI3, EGLN1, TFB1M, SMG7-AS1, GGACT, TLN2, MICOS10-DT, NMD3, MRFAP1, TOMM7, RNGTT, RFC5, MRPS18C, AL357033.1, PRPSAP2, SELENOP, AP1G1, DHCR24, DAPK3, GRINA, SMARCA5, RHOC, ATP6V0A4,
AKAP1, GOT1, TLE6, ENSG00000180071, LYST, CHAC1, RC3H1-DT, PANK1, MCF2L, SEMA6C, DNAJB1, EP400, LAMTOR1, WDR37, ADAMTSL4, MIR5680, ZNF497, IER2, NDUFS6, VAMP7, SMARCD2, ENSG00000263063, ENSG00000176510, PKD2, MIR4634,
VPS53, SUSD3, MDP1, RN7SL50P, AP001160.2, HTATIP2, MYO1D, RPL36AP21, TNFAIP8, CYTH1, RAD51C, PALB2, ITGB3, RAB1A, RNA5SP88, PCIF1, LRRC23, SGK1, TMED3, CA13, ZNF260, DUSP10, CTTN, LINC02577, TM7SF3,
CD276, PTRHD1, ST3GAL3, H2BC6, NR1D1, SH3BP5L, PI4KA, SRSF9, ACADM, CDKN2AIP, UNC119, CSAD, KCTD3, KEAP1, FLT1, ENSG00000238123, SND1, P2RY6, DNAJB11, PHTF2, DNAJA4-DT, ZBED5-AS1, MIR3178, RN7SKP190, KRTCAP3,
SLC39A1, SLC29A2, C19orf38, COX10, SHH, RNVU1-15, ABHD14A-ACY1, CENPW, PPP5C, RNU6-532P, MSH2, TANK, SELENBP1, UFSP1, IRAK3, CAMTA2, AL392046.1, KRT18P57, POU2F1, MIR5087, ADAM15, MYL12B, HIF1A-AS3, RPL23A, LPCAT3,
C2orf92, PSME2P4, COX6A1, SYDE1, PELO-AS1, SPTBN4, PRR5, CENPX, SLC28A2-AS1, AL158847.1, ZBTB21, ASS1, DRAP1, SERPINB6, ENSG00000253568, OBSCN-AS1, DCAF13, ENSG00000235785, ENSG00000252993, MAN2A2, MRPS21, CYP4F11, SMG1P3, SLC25A11, EEPD1,
SEMA3E, COPRS, RAB7A, ZNF57, DOP1B, SERPINF1, RNF115, ACYP1, SMPD4BP, ENSG00000259753, CLMB, CEP95, MTDH, NFKBIE, RABGAP1L-DT, COMMD7, ZNF594, PMPCB, RNF34, DNAJC25-GNG10, PFN1, LOC100533629, ABHD2, CCDC6, WDR91,
ADCY9, CORO7, TRIM6-TRIM34, RBM19, THUMPD3, PDCD4, HSD17B6, SECISBP2, UPP1, SAP18P3, PFKFB3, ENSG00000213999, ENSG00000236420, TARID, CCDC88C-DT, PODXL, PYM1, CCNT2, ACSF3, LOC101929566, NUDT16L1, DLGAP3, VWA2, MTUS1-DT, ZBTB20,
GCC2, TMEM183A, LRWD1, NAP1L4, AC110769.2, HSPB8, P4HA2, RCAN1, RUFY1, ENSG00000259685, ELAPOR2, PSMD9, MRPL41, DLG1, CDC34, SLC37A1, RNU6-943P, ENSG00000245526, DBNDD1, EIF2AK3-DT, AGPAT3, SZT2, MIR193BHG, AC008764.6, REPIN1,
RFESD, TTC6, AFF1, GRB7, ZNF292, ENSG00000236643, CPEB2, SUCLA2, TFRC, RNU6-1, FLG-AS1, PIGN, MKNK2, AL035420.3, MRTFB, MAN2A1, COX6C, AC022364.1, SPINK7, RNF207, RSL24D1, PARP12, LOC100289230, ENSG00000231304, CT70,
AC097639.1, KANSL1-AS1, PRR15L, AC068389.3, GCH1, PAXIP1, PEDS1-UBE2V1, TRAPPC13, ENPP5, SOS2, TCF25, CCDC125, RAB6C-AS1, TSPO, AC073508.3, FLYWCH2, MICOS10, CA12, RAB19, MRPL11, HACD2, ENSG00000253819, RNASEH2A, ARIH2, SFT2D3,
AC126696.1, PCYOX1, PLA2G12A, ENSG00000254518, AC125603.1, ENSG00000259854, LYSMD3, RBMS1, CLINT1, MARCHF10, KDM4B, ABCC3, MYBL2, SYT17, ABHD1, PRRT3-AS1, ENSG00000228917, ENSG00000203497, ZSCAN5C, ZFP62, APOM, POLDIP3, SIRT6, OR7E14P, ZNF337-AS1,
GPRIN2, ZNF468, LINC02932, ZNF217, DHRS4L1, ENSG00000224647, AC004895.1, CDC42EP4, IL17RB, TBC1D1, MTUS1, AC211433.2, EEIG1, TTC39C, LACC1, INPPL1, APPL1, CALD1, AIG1, ENSG00000261574, LPIN1, RASSF3-AS1, CSNK1D, NUS1, AKTIP,
KLHL20, CCSER2, IQCN, MED8, POMP, ENSG00000259687, RBM27, MBTPS1, ENSG00000185168, PPL, SPECC1, ZBTB43, BCAS1, VPS26C, HPS4, MYO5A, PRXL2B, ENSG00000227110, AKT1, THNSL2, CAMSAP2, CLK3, PITX1-AS1, PTCD1, NCOA3,
RMP64, RNU6-180P, ENSG00000223725, MECOM, TRMT61B, CZIB-DT, RBM25, UBE2K, SLC22A5, ENSG00000238045, PIF1, CRIP2, PCF11, NKAPP1, CIRBP, FRA10AC1, CAV1, ADPRM, KDM8, STYXL1, ALDH1A2, UBE2E1, PRXL2A, KLF16, TMPRSS4,
ZNF236-DT, ENSG00000248493, PM20D1, Y_RNA, IDH3A, SQSTM1, ZKSCAN5, ACVR2B, TFDP2, YJU2B, IFT140, ZBED3-AS1, YIF1B, C15orf61, TDRD1, S100A10, ELOF1, ESYT1, ENSG00000227803, TMEM201, MIR3174, ENSG00000123009, GAB2, PCLO, FGFRL1,
SESTD1, POLD4, LRFN4, CYB561, ENSG00000229167, HSPH1, AC016405.2, GGA1, RPL9P17, CRIP1, ABCA11P, GTF3C5, COMMD3, TGIF2, FA2H, BCL2L11, LMCD1, RASSF3, CNIH1, IRF2-DT, TXNDC11, CFAP43, PMEL, GPD2, COG4,
TP53, GPI, KLF4, GTF2A1-AS1, ZBTB14, GPR39, SPINT1, RAPGEF3, CCDC85C, CD2AP, SGK3, SLC7A5P1, ACVR1, CALR3, LCOR, WSB1, ATF3, RNU12, RUNDC3B, CEP128, SCNN1A, MPHOSPH8, LRRC3, SREK1, HSPA5,
RECQL5, SENP1, AP003419.3, ELAC2, GSE1, CCNG1, POMT2, EEFSEC, RHBDF1, TBC1D22A, ZFAND2B, CLDN4, ARPP19, STK3, SLC26A2, AC026191.1, DCLRE1B, AC254629.1, MAF, GSK3A, TFAP2A, PTPA, ITSN2, CFAP410, RTEL1,
KLHDC2, INTS10, ENSG00000277553, ENSG00000253401, MYO19, NPAT, SHB, TMEM231, FGFR2, ENSG00000255517, ENSG00000258982, MAD1L1, ZNF436-AS1, PUS1, HSD17B1-AS1, DGKE, ENSG00000231793, MYO5C, SUSD1, FBXO41, H2AZ2, APOD, KIFC2, PIAS2, TRMT2A,
CACNG6, ACADVL, CLTB, CTNS, NFIB, MIR4453HG, TPRG1, APOC3, OTUD1, SMURF2, TMEM187, HEMK2, COPS6, CNDP2, EEA1, SEZ6, PLAGL2, MARCHF10-DT, HCG9, VRTN, LINC02166, GTF2IRD1, RNF224, ALMS1, DCAF17,
CYP4F3, PROSER1, CYCS, ARHGAP19-SLIT1, MRPS18B, SLC33A2, RSBN1L, MYO15B, KAZALD1, EPS8L1, CTNNA1-AS1, MT-TP, TLCD2, RASA3, MRPS23, FOXP2, DONSON, MYRIP, CRISP1, LINC02532, ENSG00000258285, MIR6853, MIEF1, AC003102.1, RN7SL211P,
TRAPPC3, FAHD2A, SAE1, SNHG32, MRPS27, MAPT, TUBGCP4, OSGIN2, GNPDA2, ENSG00000261431, TEF, YTHDC2, POLE, E2F3, FBXL7, NR0B2, CORO1C, EDN3, SYVN1, TARS1, LHX2, RBM27-POU4F3, CEACAM3, ZNHIT1, CACNA1D,
LOC124901355, GABPB1, GAB1, LRRC61, CACNB2, ZSCAN16-AS1, THADA, RNF138, FALEC, SEPTIN9, LDHD, CREB3, SULF2, MTA1, RAB3A, CIC, RPL22L1, MIR3936HG, AP000424.2, ENSG00000272205, GOLPH3, G3BP2, VPS45, HPS3, DPP8,
EPC1, ENSG00000228918, MIGA1, PPIL6, CBFB, ADAP1, RBM7, LOC105369167, AC068580.1, SRR, PTTG1, MYPOP, ENSG00000254233, NAA35, ABHD17C, SLC39A7, SH3TC2, GRID2IP, ASAH2B, AC118755.2, ABAT, BTBD19, RAB43, FABP5P3, LINC02541,
TIMCC, YBX1P7, AL023806.1, CLPTM1, DLAT, HPCAL1, NAAA, MTMR9LP, GADD45GIP1, SEC14L5, CATSPER2P2, ANKRD2, MIR595, POM121, LOC102724023, PCMTD1, PAWR, CAMK1D, PMS2CL, MIR1302-3, PDS5B, ENSG00000228450, MYL4, CCDC159, PAIP1,
SETX, IRX3, PER3, P2RY2, GCNT3, ALDH7A1, KLHL27, AC133550.3, ADRA1B, RPL7L1P21, SNX8, CFAP418-AS1, MIB2, SPATA20, EMP1, SLC2A1, RPS18, DUSP3, CALM2, MIR4672, SLC12A5, TMEM65, PGAP2, PC, ENSG00000206828,
CNTROB, PLEKHA3, DTWD2, LIPT1, PRKCD, TCP11L2, MAP2K5, DHFR, DDX6, RBM20, TTLL3, TRAK2, UNC45A, AL157400.5, IDH1-AS1, H2AC11, SLU7, AC005746.2, STK10, AC068724.1, METAP1D, YY1, ZNF570, PPIP5K2, LINC02028,
IDI1, CLPX, IMMT, DNAJC16, HMGA2, PPIB, SLC38A6, MPZL2, PPP5D1P, SRC, UQCRQ, SOCS2, MNT, AP005120.1, LOC105375610, HMGN1, HELB, MIR4692, TMEM44, DMPK, MT-TS1, ENSG00000271064, EVA1A-AS, PDXK, CLN8-AS1,
AC010542.2, MIDN, ENSG00000120709, PIERCE1, NCBP2, NOXA1, SMPD2, MOB4, BORCS5, AL451085.1, RGL3, MEAK7, INSM2, HMMR, ERCC3, AC027307.1, RAB27B, NDST1, WDR7, EML3, PDHB, NXN, ENSG00000256825, ENSG00000261420, SLC35A4,
ENSG00000255139, CA2, FLT3LG, ARL4A, HNRNPH1, TES, ZNF892, SACK1A, SPIRE2, DNAJC27, RPL37, UHRF1, TSPAN14, MALSU1, KLK9, HNRNPA2B1, TUBB4B, ZNF76, CDC23, POLR3B, PXYLP1, C2orf76, DNMT3A, SNX31, GPN3,
CCDC198, RPS6KB2, CUL9, MIR152, KDELR2, ENSG00000264860, TMEM232, LINC01082, GNAS, NCAPD2, TEPSIN, MIR200CHG, PTPN11, PPP1R13B-DT, GATAD2A, LINC01547, KCTD11, FMO9P, NAA10, C19orf12, AC010997.5, NARF-AS2, ENSG00000216775, ENSG00000259784, CYP4F22,
ENSG00000248740, LINC01038, FRAT2, MCM7, POFUT1, EP300-AS1, PCYT1A, TRGJP, ENSG00000250692, GTF2A1, NEK2, SYCE3, C2orf42, ENSG00000276991, PPP1R11, SGPP1, BCAS4, HSPA14, NFKBIA, REV1, MIR5195, ZBTB1, DARS2, SNORD114-30, CLBA1,
MED13L, DRC3, BTBD1, HIBCH, TIPIN, PDCD6, SLC9A5, AC093072.1, GCN1, SGMS1, TBC1D30, PLA2G4E-AS1, EMC6, KCNK2, DOT1L, UBE2I-AS1, NCALD, RUSC1-AS1, RAB30-DT, LOC105370532, NDUFA6, CNTNAP2, DRAM2, AL590666.3, B4GALNT2,
SDHA, NIT2, RBM24, CFL1P1, ENSG00000272894, SCIN, TDRD5, ENSG00000280028, BRD2, PHC2, CEP83, USP3, JUND, AC134682.1, NDUFS7, FKBP4, EIF1, ACOX3, EVPL, EPS15, AP000936.1, NSD1, ZNF10, ENSG00000225969, HOXA11-AS,
PCGF1, ENSG00000280138, CAPN15, SAMD4B, MIR4674, SERP1, MIR5707, QSOX1, JMJD7-PLA2G4B, ENSG00000273674, FBXO34, SUPT4H1, FRMD6, TRIO, FAHD1, ING2, BCL2, PRSS23, SYBU, MEG3, NR2C1, MAPK7, MFAP1, ATAD2, IRF9,
MCRIP1, DENND4B, ENSG00000240875, IER5, TGFB3, ENSG00000228288, GFER, SPRR4, ADA, ENSG00000170919, DNAJA3, MRPL2, ALDH3B2, TPPP3, CDC25C, DMAC2L, SEMA4B, ENSG00000111780, TOMM5, ENSG00000231170, CLDN7, MIR5702, ENSG00000281641, SP5, RPN1,
CTCF, XPOT, SPSB3, CSRNP1, MIR616, XPC, DRD1, ZNF337, LEKR1, KDM1B, MYZAP, MYG1, SLC20A1, BANP, NCEH1, PATZ1, RNU6-92P, VPS33A, SLC19A1, TYW1B, VPS52, LPXN, SERPINI1, ARMH2, ENSG00000279584,
LDLR, ZNRF1, RSBN1, ENSG00000255663, EBF2, CCNY, AC009163.7, ZNF768, SH2B3, TGFB2, ACBD4, BAIAP2, C11orf68, ZNF271P, GARRE1, LOC124904039, CRTC3, SCD, EFL1, PGLYRP2, BRPF1, FAM24B, C22orf39, OTX1, FGD3,
UQCC5, CCNK, RNU6-563P, USPL1, TRIM33, BCAR1, MIS12, TMPO, ARFGAP2, ALDOA, SMAD1, CHSY1, TMBIM4, TMEM94, LARS1, CDK5RAP2, ENSG00000263917, ENSG00000229473, ENSG00000246334, EMX1, ENSG00000228393, LENG1, COX10-DT, TRNP1, EDRF1,
NUDT3, SEMA4C, ENSG00000225864, FAM8A1, AC106892.1, DDX41, SCML1, DTWD1, CD83, RN7SL688P, ENSG00000226864, LRRC8D, MED26, CHKA, PGLS-DT, SULT6B1, PPIA, SLC31A1, ENSG00000272524, PLA2G4C, ARRDC1-AS1, EGLN2, PIK3CA, GTF3A, MIR210,
CXorf58, ANKDD1B, KLF11, CHPT1, LOC124902108, ENSG00000232874, CRYZL2P-SEC16B, MFN1, CAV2, TMCC1, LOC102724877, PPP1R13B, AL691482.3, ACAD9, TSACC, DNASE1L1, AL645941.1, TBX2, LAMTOR4, PCBP2, CYP26A1, ELAPOR1, DDB2, ZDHHC7, IGF1R,
ITGA3, ENSG00000237854, ENSG00000258704, TJAP1, VWA8, ATXN2-AS, TIGD6, NDEL1, RDH12, AL691432.2, COXFA4, ATP13A3, S100A2, KDM2B, MAGI3, EXOC8, CHKB, CDK2AP2, PKM, IP6K1, INPP5K, IST1, FXR1, TSC2, HOXC13,
DENND4A, HMGXB3, SKIL, BAG6, RNVU1-6, RHBDD1, PTGR3, SNRNP200, NARS2, DCUN1D1, MAP3K1, PCID2, ZMIZ2, CENATAC, SLC41A3, ENSG00000254610, ERP44, C10orf88B, LRP12, MKKS, VRK3, ZBTB4, CLCF1, PPFIBP2, H3C5P,
LPCAT4, AHI1, ZNF335, GDAP1, SAT1-DT, GDF15, TCIRG1, NHSL3, TIPRL, LARP4B, APTR, HMGB3P22, ZNF593, MPHOSPH9, AP001267.1, METTL21A, WRAP53, BCAM, COQ4, NR4A3, HINT2, TCTA, USP8, PHTF1, ETHE1,
ENSG00000256028, AC026202.2, ENSG00000273004, PNN, SLC35E3, AC098934.4, WWC1, RP9P, L2HGDH, MCUR1, ENSG00000271335, ENSG00000237436, RAP1GAP2, NAA80, RNF121, AGBL5-AS1, ENSG00000225642, WDR74, PDC-AS1, RGS9, PIK3R5-DT, SLC41A3-AS1, HSPA5-DT, VPS35L, PIK3R1,
GLDN, MAP3K8, Z99774.1, CYREN, ENSG00000256826, NDUFV2-AS1, EDEM2, ENSG00000260774, ENSG00000272407, TIGD4, ENSG00000273654, SLC11A2, BDKRB1, LAD1, B9D1, ZFYVE28, RPS4XP16, ENSG00000226273, ENSG00000197912, MVD, RARA, ZNF691-DT, ENSG00000234678, ESR1, ALOX5AP,
PEDS1, FRY, SRA1, AZIN1, EMILIN3, SCAI, DRC4, C15orf62, LIMCH1, RPL37P14, ZFYVE16, JUP, ENSG00000183308, SNAP25-AS1, GALNT9, ENSG00000266943, AC097358.2, TATDN1, PTDSS2, IQCH, FAM174B, SRSF5, ROR2, VDAC1, DGUOK-AS1,
TMEM62, C17orf114, AL450468.2, SETD3, PPP1R9B, ADCK2, ENSG00000196826, Z99572.1, TUBGCP6, LIN7B, PTP4A3, ZSCAN31, COMMD3-BMI1, C2, PATL1-DT, RELT, TMEM184A, CASTOR3P, SMYD5, MYL12-AS1, ZNF440, NPHS1, MTCP1, MTG1, LINC01572,
ENSG00000253923, PMS1, SRCIN1, AC007950.2, RN7SKP233, POLR2M, EXD3, EWSR1, HNRNPF, ANAPC4, LOC124900372, ANKRD13A, ENSG00000267475, CDH26, KCNAB2, PALLD, DLL1, GOLIM4, EPB41L4A, ENSG00000239969, CAND1, ZKSCAN2-DT, MIR194-2HG, NANS, MIR203B,
ENSG00000253552, TFF1, LOC124902280, CFAP73, TESC, MIR4479, ADAMTS18, CALM3, EZR, ARHGEF38, SLC4A8, LEO1, XYLT2, AC032011.1, USP35, REXO4, MIR5189, SCAF1, ANKRD13D, UBE2D2, KLRG1, CDK5, FGFBP2, SWI5, ESRP1,
CENPBD1P, NT5DC2, ELF4, MED15, ENSG00000273154, FPGS, MLLT10, PCBD1, DMXL2, DNAAF4, GRAMD4, C6orf89, ENSG00000283590, AC133919.1, NSMCE2, POLR3A, GXYLT1, LINC02652, NELFCD, THBS4, MAPT-IT1, AGL, EIF3H, C4orf36, CDYL-AS1,
AP001107.3, TPRKB, DDX59, PCK1, ERVW-1, SQLE-DT, POLR1H, TNIK, PRICKLE2, ZNF77, EEF1A1P23, ENSG00000246596, AC012508.2, PDLIM3, FAM110C, AC004771.3, FADS3, LINC02863, AP005329.2, CAPN8, HDLBP, PRKCSH, AC114488.3, HP1BP3, FP325332.1,
MT-TN, H2BC11, POGK, SCAPER, PPM1H, SLC25A10, CASD1, IRF2, EP400P1, ZNF687-AS1, GPR108, STUB1-DT, PDZD8, AC025280.1, ZNF622, SETD9, EHBP1L1, ZSCAN29, HIKESHI, BPNT2, ABHD5, CDK2AP1, FHL2, AC087521.3, SRCAP-AS1,
FOXA1, CTBP1, VDAC2, SOAT1, SMAD3-AS1, MANEA, PABPC4, ENSG00000283403, ZNF436, AP4E1, MLPH, RBM15, SFTPC, TOP1MT, COQ8B, PKP2, LINC02643, CKS2, ABHD10, MIR200C, ENSG00000219163, GTF2I, TMUB1, C1orf56, GREB1L,
MAP3K3, ENSG00000253917, ENSG00000226435, DHX35, AC009396.1, ATXN7L1, RANBP17, MAGI1, GAS6-DT, ELMOD1, ENSG00000273269, MRPS11, ZNF605, B3GALT4, ENSG00000267174, PTGS1, HCFC1, MBOAT1, PSMD14-DT, C1QTNF6, PRR5-ARHGAP8, SCO2, ZNF721, TP53INP2, UBE2D4,
UGP2, RMST, CMBL, ABCA3, HIPK1-AS1, ENSG00000231480, FAM86JP, ZFAND3-DT, REEP6, TRIM23, VCP, GTPBP3, SEC61B, PLEKHA6, ENSG00000265257, RNF4, TUBGCP3, SAC3D1, LTA4H, SNX27, AFF4-DT, RNF167, ETNK2, ENSG00000279212, RPL4,
ADAM17, TSEN2, CHCHD1, CAPZB, CSRP1-AS1, AGBL5, RFWD3, LINC00536, WDR11-DT, SLC25A35, NGFR-AS1, TWF2-DT, PLEKHG3, FLT4, AHRR, WDHD1, HLA-DRB6, FAM13B, MAPK6, MMP11, CERCAM, TAF11, ADK, SVBP, RABGAP1L,
PKP4-AS1, C17orf113, ATXN2, SLC24A3, SLC25A16, RPL7A, MBD3, AC010761.6, VASN, KIAA1614, RILPL1, CAPS2, ENSG00000258101, ANKRD13B, ENSG00000249577, COA5, PRRC2B, LINC02289, CELSR1, PLAUR, ENSG00000245750, ZFAS1, KLHL35, TFF2, CDKN1B,
GCC2-AS1, SMIM35, CSE1L-DT, SEC24B, WNT7B, ENSG00000275929, ZNF428, FGD5-AS1, GLUD1, DNAJC5, SCAMP2, TJP2, AL049840.4, SLC7A5, TTC32, LETMD1, MOAP1, GRIK2, LOC646012, ENSG00000279227, FAM151B, ENTPD8, WWP1, ANKLE2, ADCK1,
NF2, MED24, ZC3H10, ENSG00000250229, EHD1, FBXL17, ENSG00000253698, PARL, NDUFA6-DT, ZFTRAF1, ZNF148, AL118558.3, DRG1, AC090206.1, AC026780.2, RNF130, CARMIL2, DGKA, ITPK1, ESRRA, ARHGAP12, ALDOC, EED, UQCC6, JDP2,
EXOSC3, ENSG00000260249, XPO4, ENSG00000246250, MSRB2, DPY19L4, MAPK11, CDC42EP1, NOXO1, HIBADH, HMCES, NOTCH1, PIWIL4, AL357314.1, SPRYD3, SLCO2B1, TOM1L2, RCCD1, COASY, ENSG00000262294, BBC3, APPBP2, SPG21, KIF3A, AC010913.1,
LIG4, SNCAIP-AS3, MAP4K1, CEP70, TUBB8P3, UQCR11, ENSG00000258957, RNU6-274P, TCF7, SLC39A13, MOSPD3, CYP1B1-AS1, OSBPL8, LINC01275, RPL19P9, AC000035.1, RBM47, TSNARE1, PLK3, ME1, ENSG00000280190, MFSD8, AC025287.2, RHOBTB3, MAP6D1,
DGKZ, ENSG00000228350, HMGN3-AS1, MBLAC1, NHP2, CROCCP2, AC010511.1, AIMP2, STEAP3, MAPKAPK2, NHLRC1, FAH, RMND5A, LEMD3, FGFR3, UNKL, MIR22HG, MLLT6, CEP131, CCDC9, ENSG00000227398, ENSG00000263505, EXT1, LRRC42, RDH10-AS1,
MYO9A, AC099541.1, CACNA1H, TADA2A, PSMA3-AS1, ENSG00000151327, IGHV5-78, LOC124900306, AEN, STIM2, ENSG00000264589, RFX1, MIR6781, LIFR-AS1, CCT3, KITLG, NELFE, TMEM229B, LINC03052, SBDS, GAS2L3, AC005785.1, AC124276.1, MUC20, NAGPA,
KCNF1, IRF5, FBXL2, USP43, RAB24, RASL11A, NFIX, LOC124900247, MLYCD, SREBF1, AMOTL2, CEACAM7, SP4, RPUSD3, FMR1, ANKRD11, LOC115308161, SUN2, BRWD1, ENSG00000230021, LOC101928796, SRSF3, POLG2, ZNF250, CEACAM16-AS1,
ENSG00000256966, NT5DC3, EIF5B, PTK2, AKAP8, ZCWPW1, RND2, ENSG00000267395, CMTR2, QTGAL, RNY3, GNPDA1, RNU7-182P, MT2A, ATG4D, RTF2, MIB1, PKD1, UBXN1, TLNRD1, NUTF2, IZUMO4, OBSL1, AL157888.1, PHF5A,
ACY1, FASTKD1, GRAMD1A, MRPS22, PET117, ABCD3, DENND6A-DT, IK, SEPTIN7P1, ENSG00000225138, ENSG00000227121, GRK2, ENSG00000276678, TOMM40, SMTN, HOMER2, ZNF395, RNU1-49P, ARHGEF16, SLC7A13, IL18R1, AOX1, BCAP29, ZNF460, BHLHE40,
CARHSP1, AC008608.2, CDHR2, REXO2, GIN1, TRIAP1, RPL29P35, AF001550.1, CIMAP1B, TRNT1, WWP1-AS1, GSAP, HUS1, CDK17, QSOX2, FAM86KP, FAM171A1, NR2F6, MTSS1, MYO5B, RNU6-208P, ANLN, SEMA3B, RPS6KB1, BTBD3,
NECTIN2, BECN1, GATC, PRIM1, PLEKHD1, RPL7P47, EHMT1, CLTA, ENSG00000249673, ENSG00000260910, HERC1, LOC105372710, FAAP24, MAP3K12, RAB11A, RNFT1, SH3PXD2B, ENSG00000253549, TRAM1, MED9, CPSF2, HELZ, ARHGAP5, ENSG00000257489, C8orf82,
IGSF9, LRRC8E, RNU2-2, METTL8, SNHG16, GKAP1, UBQLN4, ENSG00000233124, ZNF569, SNX16, AC092140.1, AC027801.1, TMEM161B-DT, ENO3, ATP2A3, HOXC-AS2, RN7SL326P, CCDC57, ENSG00000235280, NDUFB1, KMT5AP3, MRPL48, DGCR8, ENSG00000280671, TLE3,
CITED2, BRINP2, BTG2-DT, SLC25A13, IFT56, CSTF1, ICAM1, STK11, TSTD1, AMDHD1, DHRS3, ACD, ALG2, AL359258.2, LINC01586, GET4, ENSG00000241636, ACKR2, SLC35F2, AC093512.1, AC007114.2, TBX6, LOC645967, RGMA, BICDL2,
CLN8, DHH-AS1, CDYL, HYAL2, RPS14, PPM1M, SMAD3, AC124067.4, FER1L5, NRCAM, TMEM135, PIK3CA-DT, SYCP1, MAPK12, PIPOX, VCL, CHST12, IFT25, CDC42EP2, ENSG00000233108, ENSG00000234261, SLC45A2, DLC1, SRRT, LIFR,
UCHL5, ARB2A, NFAT5, ENSG00000228144, TRIM24, LOC124903852, LOC124900542, MAFK, DENND2D, SNAI3-AS1, YIPF3, RNU7-65P, AL360012.1, METTL13, THOC2, MARK2, RMND5B, GLTP, PAFAH1B1, PEF1, WDR48, NOP56, ENSG00000240216, ENSG00000274230, ZC3H12A,
MT-ATP8, LOC124900193, ARFRP1, ZNF592, CDPF1, ZC2HC1C, SPOP, DUSP6, PHLDA1, ENTPD6, PLEK2, ACTL6B, COX7CP3, HMGCR, GSTZ1, FBH1, NIPAL1, DBP, RBBP8-AS1, KCTD15, ENSG00000224920, AXDND1, IRF1, SLAIN2, ENSG00000276116,
RNF139, ULK3, YAF2, ERO1A, TMEM268, COG1, ZNF8-DT, HOOK2, INTS2, ING2-DT, HHAT, LINC03014, ENSG00000257622, ENSG00000224441, JTB-DT, AAAS, HIPK1, FHDC1, LINC00208, NFIC, CANT1, EDIL3, SPNS2, LAMB1, ENSG00000233483,
ARAP1, PLD2, ZNF487, ELF1, AC009093.4, GM2A, MIR324, WRNIP1, ENSG00000204860, ENSG00000256514, NINL, STOML1, ZDHHC17, ZNF84-DT, TMEM250, RAD17, BISPR, SLC12A5-AS1, PTPN3, ATXN7L3, KRT15, RNU7-156P, ENSG00000280311, STOX2, GSTO1,
SCAF11, RNU6-418P, NFIA, ENSG00000279446, ENSG00000272384, IL11RA, RPL27A, PPM1A, KIF21A, MT-TK, MRM2, PURA, ENSG00000231018, PTPN12, CDH5, CTBP1-DT, ENSG00000267280, SLC41A2, BAIAP2-DT, NUDT14, HPN, AC007029.1, OGFOD2, ANO10, RNPC3-DT,
MKRN2, UBE2J1, DYNLT2, ZNF821, ENSG00000259349, AC026770.1, C4orf46, ANKRD52, ITGB5, LOC100420800, MT-RNR1, SMAGP, METTL25, NEAT1, CDH17, DAP-DT, ACBD7, AC003988.1, KIAA1217, ENSG00000227532, TNFRSF10A, GCC1, ENSG00000260729, ENSG00000240513, ABHD14B,
PRKCI, KMT2C, DMTF1, BRCC3, KMT2E, CABLES1, FAM234A, MEIG1, F2, CALM1, ZMYND11, IRAK4, MFN2, PSMD7-DT, LINC02579, CHRAC1, ENSG00000235790, SRP68, LOC124905119, U2SURP, RNF216P1, AATF, ENSG00000257512, SRXN1, LTBP1
